LINC02873 (Homo sapiens): relations recorded in MSigDB transcription factor motif sets

LINC02873 has its expression controlled by FOXA1; PAX4.